Organism: Homo sapiens
Source: miEAA, miRPathDB GO Biological process mature

microRNAs (9):
hsa-miR-212-3p, hsa-miR-6887-5p, hsa-miR-637, hsa-miR-6885-5p, hsa-miR-328-5p, hsa-miR-663a, hsa-miR-6795-5p, hsa-miR-7109-5p, hsa-miR-125a-5p

microRNA set: DNA damage response signal transduction resulting in transcription
